# Schizophrenia Spectrum and Other Psychotic Disorders

Organism: Rattus norvegicus
Source: Rat Genome Database disease ontology annotations
Further genes annotated only to more specific terms: 506
Evidence codes: ISO sequence orthology

Marked disorders of thought (delusions, hallucinations, or other thought disorder accompanied by disordered affect or behavior), and deterioration from a previous level of functioning. Individuals have one o more of the following symptoms: delusions, hallucinations, and disorganized speech. (from DSM-5)

Genes annotated directly (2):
- Peg10 (paternally expressed 10): ISO PMID:32212948
- Comt (catechol-O-methyltransferase): ISO from CTD PMID:28195063

Identifier: DOID:9000439
Synonyms: Schizophrenia and Disorders with Psychotic Features
Parent terms: is a disease of mental health
Child terms with annotated genes: psychotic disorder (501); Paranoid Disorders (9); Psychotic Affective Disorders (1)
